# primary autosomal recessive microcephaly 6

Organism: Homo sapiens
Source: Rat Genome Database disease ontology annotations
Evidence codes: EXP inferred from experiment; IAGP association of genotype and phenotype

A primary autosomal recessive microcephaly that has material basis in homozygous or compound heterozygous mutation in the CENPJ gene on chromosome 13q12.

Genes annotated directly (1):
- CPAP (centrosome assembly and centriole elongation protein): EXP from CTD; IAGP from ClinVar; IAGP from OMIM; 5 more

Identifier: DOID:0070290
Synonyms: MCPH6
Parent terms: is a autosomal recessive primary microcephaly
